# dorsal head epidermis anlage

Organism: Drosophila melanogaster
Source: Alliance of Genome Resources curated wild-type expression

A(n) anlage that develops into some dorsal head epidermis primordium. It develops from some dorsal head epidermis anlage in statu nascendi.

Genes expressed here (335):
- CG13894: (embryonic stage 7, RNA in situ); (embryonic stage 8, RNA in situ)
- ci: (embryonic stage 8, RNA in situ); (embryonic stage 7, RNA in situ)
- Su(var)3-7: (embryonic stage 7, RNA in situ); (embryonic stage 8, RNA in situ)
- cnc: (embryonic stage 8, RNA in situ); (embryonic stage 7, RNA in situ)
- ncm: (embryonic stage 8, RNA in situ); (embryonic stage 7, RNA in situ)
- CBP: (embryonic stage 7, RNA in situ); (embryonic stage 8, RNA in situ)
- CG8001: (embryonic stage 8, RNA in situ); (embryonic stage 7, RNA in situ)
- hkb: (embryonic stage 7, RNA in situ); (embryonic stage 8, RNA in situ)
- Ocho: (embryonic stage 7, RNA in situ); (embryonic stage 8, RNA in situ)
- bnb: (embryonic stage 8, RNA in situ); (embryonic stage 7, RNA in situ)
- drm (drumstick): (embryonic stage 7, RNA in situ); (embryonic stage 8, RNA in situ)
- nrv2: (embryonic stage 7, RNA in situ); (embryonic stage 8, RNA in situ)
- corto: (embryonic stage 7, RNA in situ); (embryonic stage 8, RNA in situ)
- S: (embryonic stage 7, RNA in situ); (embryonic stage 8, RNA in situ)
- XNP: (embryonic stage 8, RNA in situ); (embryonic stage 7, RNA in situ)
- bun: (embryonic stage 7, RNA in situ); (embryonic stage 8, RNA in situ)
- prd: (embryonic stage 7, RNA in situ); (embryonic stage 8, RNA in situ)
- CG1622: (embryonic stage 8, RNA in situ); (embryonic stage 7, RNA in situ)
- cathD: (embryonic stage 8, RNA in situ); (embryonic stage 7, RNA in situ)
- siz: (embryonic stage 7, RNA in situ); (embryonic stage 8, RNA in situ)
- pxb: (embryonic stage 8, RNA in situ); (embryonic stage 7, RNA in situ)
- ASPP: (embryonic stage 8, RNA in situ); (embryonic stage 7, RNA in situ)
- l(2)k09913 (lethal (2) k09913): (embryonic stage 8, RNA in situ); (embryonic stage 7, RNA in situ)
- Alh: (embryonic stage 7, RNA in situ); (embryonic stage 8, RNA in situ)
- toy: (embryonic stage 7, RNA in situ); (embryonic stage 8, RNA in situ)
- Ctr9: (embryonic stage 7, RNA in situ); (embryonic stage 8, RNA in situ)
- CG1663: (embryonic stage 7, RNA in situ); (embryonic stage 8, RNA in situ)
- emc: (embryonic stage 8, RNA in situ); (embryonic stage 7, RNA in situ)
- REPTOR: (embryonic stage 8, RNA in situ); (embryonic stage 7, RNA in situ)
- Calx: (embryonic stage 8, RNA in situ); (embryonic stage 7, RNA in situ)
- Gcn5: (embryonic stage 8, RNA in situ); (embryonic stage 7, RNA in situ)
- comm: (embryonic stage 8, RNA in situ); (embryonic stage 7, RNA in situ)
- x16: (embryonic stage 7, RNA in situ); (embryonic stage 8, RNA in situ)
- Snr1: (embryonic stage 7, RNA in situ); (embryonic stage 8, RNA in situ)
- edl: (embryonic stage 7, RNA in situ); (embryonic stage 8, RNA in situ)
- EloA: (embryonic stage 8, RNA in situ); (embryonic stage 7, RNA in situ)
- dbo: (embryonic stage 8, RNA in situ); (embryonic stage 7, RNA in situ)
- RNaseX25: (embryonic stage 8, RNA in situ); (embryonic stage 7, RNA in situ)
- Delta: (embryonic stage 7, RNA in situ); (embryonic stage 8, RNA in situ)
- Cpsf73: (embryonic stage 7, RNA in situ); (embryonic stage 8, RNA in situ)
- Ttd14: (embryonic stage 8, RNA in situ); (embryonic stage 7, RNA in situ)
- Rac2: (embryonic stage 7, RNA in situ); (embryonic stage 8, RNA in situ)
- hry: (embryonic stage 7, RNA in situ); (embryonic stage 8, RNA in situ)
- sktl: (embryonic stage 8, RNA in situ); (embryonic stage 7, RNA in situ)
- E(spl)m8-HLH: (embryonic stage 7, RNA in situ); (embryonic stage 8, RNA in situ)
- Stat92E: (embryonic stage 8, RNA in situ); (embryonic stage 7, RNA in situ)
- Atg18a: (embryonic stage 8, RNA in situ); (embryonic stage 7, RNA in situ)
- CycE: (embryonic stage 8, RNA in situ); (embryonic stage 7, RNA in situ)
- Chrac-14: (embryonic stage 7, RNA in situ); (embryonic stage 8, RNA in situ)
- CG3184: (embryonic stage 7, RNA in situ); (embryonic stage 8, RNA in situ)
- CG12420: (embryonic stage 7, RNA in situ); (embryonic stage 8, RNA in situ)
- Wnt4 (Wnt oncogene analog 4): (embryonic stage 7, RNA in situ); (embryonic stage 8, RNA in situ)
- Lac: (embryonic stage 7, RNA in situ); (embryonic stage 8, RNA in situ)
- Thor (thor): (embryonic stage 8, RNA in situ); (embryonic stage 7, RNA in situ)
- E(spl)mbeta-HLH: (embryonic stage 7, RNA in situ); (embryonic stage 8, RNA in situ)
- CG7182: (embryonic stage 8, RNA in situ); (embryonic stage 7, RNA in situ)
- pnt (pointed): (embryonic stage 7, RNA in situ); (embryonic stage 8, RNA in situ)
- bbg: (embryonic stage 7, RNA in situ); (embryonic stage 8, RNA in situ)
- E(spl)m7-HLH: (embryonic stage 7, RNA in situ); (embryonic stage 8, RNA in situ)
- D: (embryonic stage 7, RNA in situ); (embryonic stage 8, RNA in situ)
- Orc2: (embryonic stage 8, RNA in situ); (embryonic stage 7, RNA in situ)
- CG11164: (embryonic stage 8, RNA in situ); (embryonic stage 7, RNA in situ)
- bard (bard): (embryonic stage 7, RNA in situ); (embryonic stage 8, RNA in situ)
- erm: (embryonic stage 7, RNA in situ); (embryonic stage 8, RNA in situ)
- Mes2: (embryonic stage 8, RNA in situ); (embryonic stage 7, RNA in situ)
- brat: (embryonic stage 8, RNA in situ); (embryonic stage 7, RNA in situ)
- mago: (embryonic stage 8, RNA in situ); (embryonic stage 7, RNA in situ)
- 18w (18 wheeler): (embryonic stage 7, RNA in situ); (embryonic stage 8, RNA in situ)
- E(spl)mdelta-HLH: (embryonic stage 7, RNA in situ); (embryonic stage 8, RNA in situ)
- gt: (embryonic stage 8, RNA in situ); (embryonic stage 7, RNA in situ)
- mor: (embryonic stage 8, RNA in situ); (embryonic stage 7, RNA in situ)
- dlp: (embryonic stage 7, RNA in situ); (embryonic stage 8, RNA in situ)
- p115: (embryonic stage 7, RNA in situ); (embryonic stage 8, RNA in situ)
- CG2915: (embryonic stage 7, RNA in situ); (embryonic stage 8, RNA in situ)
- CG10479: (embryonic stage 7, RNA in situ); (embryonic stage 8, RNA in situ)
- ctp: (embryonic stage 7, RNA in situ); (embryonic stage 8, RNA in situ)
- zen: (embryonic stage 8, RNA in situ); (embryonic stage 7, RNA in situ)
- CG11409: (embryonic stage 8, RNA in situ); (embryonic stage 7, RNA in situ)
- CG3430: (embryonic stage 8, RNA in situ); (embryonic stage 7, RNA in situ)
- Map60: (embryonic stage 7, RNA in situ); (embryonic stage 8, RNA in situ)
- Diap1: (embryonic stage 7, RNA in situ); (embryonic stage 8, RNA in situ)
- oc: (embryonic stage 8, RNA in situ); (embryonic stage 7, RNA in situ)
- pod1: (embryonic stage 8, RNA in situ); (embryonic stage 7, RNA in situ)
- kuk: (embryonic stage 8, RNA in situ); (embryonic stage 7, RNA in situ)
- mad2: (embryonic stage 8, RNA in situ); (embryonic stage 7, RNA in situ)
- Tre1: (embryonic stage 8, RNA in situ); (embryonic stage 7, RNA in situ)
- path: (embryonic stage 8, RNA in situ); (embryonic stage 7, RNA in situ)
- Optix (optix): (embryonic stage 8, RNA in situ); (embryonic stage 7, RNA in situ)
- seq: (embryonic stage 7, RNA in situ); (embryonic stage 8, RNA in situ)
- knrl: (embryonic stage 7, RNA in situ); (embryonic stage 8, RNA in situ)
- CG31365: (embryonic stage 7, RNA in situ); (embryonic stage 8, RNA in situ)
- retn: (embryonic stage 7, RNA in situ); (embryonic stage 8, RNA in situ)
- Blimp-1 (Blimp-1): (embryonic stage 8, RNA in situ); (embryonic stage 7, RNA in situ)
- row: (embryonic stage 7, RNA in situ); (embryonic stage 8, RNA in situ)
- gukh: (embryonic stage 8, RNA in situ); (embryonic stage 7, RNA in situ)
- wnd: (embryonic stage 8, RNA in situ); (embryonic stage 7, RNA in situ)
- hth: (embryonic stage 7, RNA in situ); (embryonic stage 8, RNA in situ)
- danr: (embryonic stage 8, RNA in situ); (embryonic stage 7, RNA in situ)
- Brd7-9: (embryonic stage 8, RNA in situ); (embryonic stage 7, RNA in situ)
- Mkp3: (embryonic stage 7, RNA in situ); (embryonic stage 8, RNA in situ)
- btd: (embryonic stage 8, RNA in situ); (embryonic stage 7, RNA in situ)
- gsb: (embryonic stage 8, RNA in situ); (embryonic stage 7, RNA in situ)
- Toll-6: (embryonic stage 8, RNA in situ); (embryonic stage 7, RNA in situ)
- sog: (embryonic stage 8, RNA in situ); (embryonic stage 7, RNA in situ)
- dve: (embryonic stage 8, RNA in situ); (embryonic stage 7, RNA in situ)
- comm2: (embryonic stage 7, RNA in situ); (embryonic stage 8, RNA in situ)
- CG6693: (embryonic stage 7, RNA in situ); (embryonic stage 8, RNA in situ)
- Slbp: (embryonic stage 7, RNA in situ); (embryonic stage 8, RNA in situ)
- Glos: (embryonic stage 7, RNA in situ); (embryonic stage 8, RNA in situ)
- E(spl)m5-HLH: (embryonic stage 8, RNA in situ); (embryonic stage 7, RNA in situ)
- drongo: (embryonic stage 7, RNA in situ); (embryonic stage 8, RNA in situ)
- wech: (embryonic stage 8, RNA in situ); (embryonic stage 7, RNA in situ)
- hbn: (embryonic stage 8, RNA in situ); (embryonic stage 7, RNA in situ)
- run: (embryonic stage 7, RNA in situ); (embryonic stage 8, RNA in situ)
- Zw10: (embryonic stage 8, RNA in situ); (embryonic stage 7, RNA in situ)
- fj: (embryonic stage 7, RNA in situ); (embryonic stage 8, RNA in situ)
- Lrt (Leucine-rich tendon-specific protein): (embryonic stage 7, RNA in situ); (embryonic stage 8, RNA in situ)
- oaf: (embryonic stage 8, RNA in situ); (embryonic stage 7, RNA in situ)
- Bili: (embryonic stage 8, RNA in situ); (embryonic stage 7, RNA in situ)
- tsl: (embryonic stage 7, RNA in situ); (embryonic stage 8, RNA in situ)
- noc: (embryonic stage 7, RNA in situ); (embryonic stage 8, RNA in situ)
- RhoU: (embryonic stage 7, RNA in situ); (embryonic stage 8, RNA in situ)
- Sirt4 (Sirtuin 4): (embryonic stage 8, RNA in situ); (embryonic stage 7, RNA in situ)
- Obp99a: (embryonic stage 8, RNA in situ); (embryonic stage 7, RNA in situ)
- CG9514: (embryonic stage 8, RNA in situ); (embryonic stage 7, RNA in situ)
- phyl: (embryonic stage 8, RNA in situ); (embryonic stage 7, RNA in situ)
- ush: (embryonic stage 7, RNA in situ); (embryonic stage 8, RNA in situ)
- Ac78C: (embryonic stage 8, RNA in situ); (embryonic stage 7, RNA in situ)
- fra: (embryonic stage 7, RNA in situ); (embryonic stage 8, RNA in situ)
- CG11791: (embryonic stage 8, RNA in situ); (embryonic stage 7, RNA in situ)
- neur: (embryonic stage 7, RNA in situ); (embryonic stage 8, RNA in situ)
- CG8312: (embryonic stage 8, RNA in situ); (embryonic stage 7, RNA in situ)
- RPA1: (embryonic stage 8, RNA in situ); (embryonic stage 7, RNA in situ)
- tal-AA: (embryonic stage 8, RNA in situ); (embryonic stage 7, RNA in situ)
- Nek2: (embryonic stage 8, RNA in situ); (embryonic stage 7, RNA in situ)
- CG42724: (embryonic stage 8, RNA in situ); (embryonic stage 7, RNA in situ)
- CG10979: (embryonic stage 7, RNA in situ); (embryonic stage 8, RNA in situ)
- Kr (Kruppel): (embryonic stage 7, RNA in situ); (embryonic stage 8, RNA in situ)
- jbug: (embryonic stage 7, RNA in situ); (embryonic stage 8, RNA in situ)
- tara: (embryonic stage 8, RNA in situ); (embryonic stage 7, RNA in situ)
- Hmx: (embryonic stage 7, RNA in situ); (embryonic stage 8, RNA in situ)
- sip2: (embryonic stage 8, RNA in situ); (embryonic stage 7, RNA in situ)
- yin: (embryonic stage 8, RNA in situ); (embryonic stage 7, RNA in situ)
- Doc3: (embryonic stage 8, RNA in situ); (embryonic stage 7, RNA in situ)
- CycA: (embryonic stage 8, RNA in situ); (embryonic stage 7, RNA in situ)
- CG2162: (embryonic stage 7, RNA in situ); (embryonic stage 8, RNA in situ)
- mira: (embryonic stage 7, RNA in situ); (embryonic stage 8, RNA in situ)
- Pitslre: (embryonic stage 8, RNA in situ); (embryonic stage 7, RNA in situ)
- CG2818: (embryonic stage 8, RNA in situ); (embryonic stage 7, RNA in situ)
- l(1)sc: (embryonic stage 8, RNA in situ); (embryonic stage 7, RNA in situ)
- CenG1A: (embryonic stage 8, RNA in situ); (embryonic stage 7, RNA in situ)
- BCL7-like: (embryonic stage 7, RNA in situ); (embryonic stage 8, RNA in situ)
- CG3097 (uncharacterized protein): (embryonic stage 7, RNA in situ); (embryonic stage 8, RNA in situ)
- fd102C: (embryonic stage 7, RNA in situ); (embryonic stage 8, RNA in situ)
- tipE: (embryonic stage 8, RNA in situ); (embryonic stage 7, RNA in situ)
- CG14937: (embryonic stage 8, RNA in situ); (embryonic stage 7, RNA in situ)
- Elba2: (embryonic stage 8, RNA in situ); (embryonic stage 7, RNA in situ)
- hb: (embryonic stage 8, RNA in situ); (embryonic stage 7, RNA in situ)
- Sdc: (embryonic stage 8, RNA in situ); (embryonic stage 7, RNA in situ)
- insv: (embryonic stage 7, RNA in situ); (embryonic stage 8, RNA in situ)
- pros: (embryonic stage 7, RNA in situ); (embryonic stage 8, RNA in situ)
- shg: (embryonic stage 7, RNA in situ); (embryonic stage 8, RNA in situ)
- tll: (embryonic stage 7, RNA in situ); (embryonic stage 8, RNA in situ)
- achi: (embryonic stage 8, RNA in situ); (embryonic stage 7, RNA in situ)
- jigr1: (embryonic stage 8, RNA in situ); (embryonic stage 7, RNA in situ)
- smo: (embryonic stage 8, RNA in situ); (embryonic stage 7, RNA in situ)
- CG5033: (embryonic stage 8, RNA in situ); (embryonic stage 7, RNA in situ)
- Ect3: (embryonic stage 8, RNA in situ); (embryonic stage 7, RNA in situ)
- nuf: (embryonic stage 7, RNA in situ); (embryonic stage 8, RNA in situ)
- cas: (embryonic stage 8, RNA in situ); (embryonic stage 7, RNA in situ)
- Gen: (embryonic stage 8, RNA in situ); (embryonic stage 7, RNA in situ)
- Doc1: (embryonic stage 8, RNA in situ); (embryonic stage 7, RNA in situ)
- Ppa (Partner of paired): (embryonic stage 7, RNA in situ); (embryonic stage 8, RNA in situ)
- insc: (embryonic stage 7, RNA in situ); (embryonic stage 8, RNA in situ)
- CG10939: (embryonic stage 7, RNA in situ); (embryonic stage 8, RNA in situ)
- CG17724: (embryonic stage 8, RNA in situ); (embryonic stage 7, RNA in situ)
- CG32982: (embryonic stage 8, RNA in situ); (embryonic stage 7, RNA in situ)
- eya: (embryonic stage 8, RNA in situ); (embryonic stage 7, RNA in situ)
- rau: (embryonic stage 7, RNA in situ); (embryonic stage 8, RNA in situ)
- grh: (embryonic stage 7, RNA in situ); (embryonic stage 8, RNA in situ)
- Nup54: (embryonic stage 8, RNA in situ); (embryonic stage 7, RNA in situ)
- CG3764: (embryonic stage 7, RNA in situ); (embryonic stage 8, RNA in situ)
- PolD1 (DNA polymerase delta subunit 1): (embryonic stage 7, RNA in situ); (embryonic stage 8, RNA in situ)
- Pvf3: (embryonic stage 8, RNA in situ); (embryonic stage 7, RNA in situ)
- Pfrx: (embryonic stage 8, RNA in situ); (embryonic stage 7, RNA in situ)
- Dll: (embryonic stage 7, RNA in situ); (embryonic stage 8, RNA in situ)
- mod(mdg4): (embryonic stage 7, RNA in situ); (embryonic stage 8, RNA in situ)
- toc: (embryonic stage 8, RNA in situ); (embryonic stage 7, RNA in situ)
- ERp60 (Endoplasmic reticulum p60): (embryonic stage 7, RNA in situ); (embryonic stage 8, RNA in situ)
- lok: (embryonic stage 8, RNA in situ); (embryonic stage 7, RNA in situ)
- ry (rosy): (embryonic stage 8, RNA in situ); (embryonic stage 7, RNA in situ)
- Ptr: (embryonic stage 8, RNA in situ); (embryonic stage 7, RNA in situ)
- Rcc1: (embryonic stage 8, RNA in situ); (embryonic stage 7, RNA in situ)
- rdx: (embryonic stage 7, RNA in situ); (embryonic stage 8, RNA in situ)
- Hsp83: (embryonic stage 7, RNA in situ); (embryonic stage 8, RNA in situ)
- mthl5: (embryonic stage 8, RNA in situ); (embryonic stage 7, RNA in situ)
- CG17786 (uncharacterized protein): (embryonic stage 8, RNA in situ); (embryonic stage 7, RNA in situ)
- apt (apontic): (embryonic stage 7, RNA in situ); (embryonic stage 8, RNA in situ)
- drl: (embryonic stage 7, RNA in situ); (embryonic stage 8, RNA in situ)
- Esp: (embryonic stage 8, RNA in situ); (embryonic stage 7, RNA in situ)
- CG8654: (embryonic stage 7, RNA in situ); (embryonic stage 8, RNA in situ)
- ADD1: (embryonic stage 7, RNA in situ); (embryonic stage 8, RNA in situ)
- L: (embryonic stage 7, RNA in situ); (embryonic stage 8, RNA in situ)
- tal-2A (tarsal-less 2A): (embryonic stage 7, RNA in situ); (embryonic stage 8, RNA in situ)
- Bin1: (embryonic stage 8, RNA in situ); (embryonic stage 7, RNA in situ)
- sob: (embryonic stage 8, RNA in situ); (embryonic stage 7, RNA in situ)
- tal-1A: (embryonic stage 7, RNA in situ); (embryonic stage 8, RNA in situ)
- aurB: (embryonic stage 8, RNA in situ); (embryonic stage 7, RNA in situ)
- in: (embryonic stage 7, RNA in situ); (embryonic stage 8, RNA in situ)
- REG: (embryonic stage 7, RNA in situ); (embryonic stage 8, RNA in situ)
- exd: (embryonic stage 7, RNA in situ); (embryonic stage 8, RNA in situ)
- Rbf: (embryonic stage 7, RNA in situ); (embryonic stage 8, RNA in situ)
- ImpE2: (embryonic stage 7, RNA in situ); (embryonic stage 8, RNA in situ)
- CG11444: (embryonic stage 8, RNA in situ); (embryonic stage 7, RNA in situ)
- CG3036: (embryonic stage 8, RNA in situ); (embryonic stage 7, RNA in situ)
- CG13912: (embryonic stage 7, RNA in situ); (embryonic stage 8, RNA in situ)
- Ance: (embryonic stage 7, RNA in situ); (embryonic stage 8, RNA in situ)
- CG8289: (embryonic stage 7, RNA in situ); (embryonic stage 8, RNA in situ)
- CG15696: (embryonic stage 7, RNA in situ); (embryonic stage 8, RNA in situ)
- TP53INP (Tumor protein p53 inducible nuclear protein): (embryonic stage 8, RNA in situ); (embryonic stage 7, RNA in situ)
- mld: (embryonic stage 7, RNA in situ); (embryonic stage 8, RNA in situ)
- TfIIFalpha: (embryonic stage 7, RNA in situ); (embryonic stage 8, RNA in situ)
- Six4: (embryonic stage 8, RNA in situ); (embryonic stage 7, RNA in situ)
- Shrm: (embryonic stage 7, RNA in situ); (embryonic stage 8, RNA in situ)
- MsrA: (embryonic stage 8, RNA in situ); (embryonic stage 7, RNA in situ)
- vls: (embryonic stage 8, RNA in situ); (embryonic stage 7, RNA in situ)
- pzg (putzig): (embryonic stage 7, RNA in situ); (embryonic stage 8, RNA in situ)
- jing: (embryonic stage 7, RNA in situ); (embryonic stage 8, RNA in situ)
- E5: (embryonic stage 8, RNA in situ); (embryonic stage 7, RNA in situ)
- BNIP3: (embryonic stage 7, RNA in situ); (embryonic stage 8, RNA in situ)
- Tet: (embryonic stage 7, RNA in situ); (embryonic stage 8, RNA in situ)
- Trim9: (embryonic stage 7, RNA in situ); (embryonic stage 8, RNA in situ)
- Lmx1a: (embryonic stage 8, RNA in situ); (embryonic stage 7, RNA in situ)
- msps: (embryonic stage 7, RNA in situ); (embryonic stage 8, RNA in situ)
- CG43394: (embryonic stage 7, RNA in situ); (embryonic stage 8, RNA in situ)
- numb: (embryonic stage 8, RNA in situ); (embryonic stage 7, RNA in situ)
- HGTX: (embryonic stage 7, RNA in situ); (embryonic stage 8, RNA in situ)
- Sema5c: (embryonic stage 8, RNA in situ); (embryonic stage 7, RNA in situ)
- rump: (embryonic stage 8, RNA in situ); (embryonic stage 7, RNA in situ)
- halo: (embryonic stage 7, RNA in situ); (embryonic stage 8, RNA in situ)
- Coop: (embryonic stage 7, RNA in situ); (embryonic stage 8, RNA in situ)
- E(spl)mgamma-HLH: (embryonic stage 7, RNA in situ); (embryonic stage 8, RNA in situ)
- dan: (embryonic stage 8, RNA in situ); (embryonic stage 7, RNA in situ)
- slp1: (embryonic stage 8, RNA in situ); (embryonic stage 7, RNA in situ)
- Neu2 (Neuroectoderm-expressed 2): (embryonic stage 7, RNA in situ); (embryonic stage 8, RNA in situ)
- skd: (embryonic stage 8, RNA in situ); (embryonic stage 7, RNA in situ)
- l(3)04053: (embryonic stage 8, RNA in situ); (embryonic stage 7, RNA in situ)
- odd: (embryonic stage 7, RNA in situ); (embryonic stage 8, RNA in situ)
- Ndfip: (embryonic stage 8, RNA in situ); (embryonic stage 7, RNA in situ)
- su(Hw): (embryonic stage 8, RNA in situ); (embryonic stage 7, RNA in situ)
- Ama: (embryonic stage 7, RNA in situ); (embryonic stage 8, RNA in situ)
- tup: (embryonic stage 7, RNA in situ); (embryonic stage 8, RNA in situ)
- Septin2: (embryonic stage 8, RNA in situ); (embryonic stage 7, RNA in situ)
- Gbs-70E: (embryonic stage 8, RNA in situ); (embryonic stage 7, RNA in situ)
- tld (tolloid): (embryonic stage 7, RNA in situ); (embryonic stage 8, RNA in situ)
- ems: (embryonic stage 7, RNA in situ); (embryonic stage 8, RNA in situ)
- grn: (embryonic stage 7, RNA in situ); (embryonic stage 8, RNA in situ)
- boi: (embryonic stage 8, RNA in situ); (embryonic stage 7, RNA in situ)
- smal: (embryonic stage 7, RNA in situ); (embryonic stage 8, RNA in situ)
- Polr1E (RNA polymerase I subunit E): (embryonic stage 8, RNA in situ); (embryonic stage 7, RNA in situ)
- tal-3A: (embryonic stage 7, RNA in situ); (embryonic stage 8, RNA in situ)
- Cdk7: (embryonic stage 7, RNA in situ); (embryonic stage 8, RNA in situ)
- Ts: (embryonic stage 8, RNA in situ); (embryonic stage 7, RNA in situ)
- Dr: (embryonic stage 7, RNA in situ); (embryonic stage 8, RNA in situ)
- RalGPS: (embryonic stage 8, RNA in situ); (embryonic stage 7, RNA in situ)
- CG42342: (embryonic stage 7, RNA in situ); (embryonic stage 8, RNA in situ)
- Atg9: (embryonic stage 7, RNA in situ); (embryonic stage 8, RNA in situ)
- bou: (embryonic stage 8, RNA in situ); (embryonic stage 7, RNA in situ)
- chif: (embryonic stage 8, RNA in situ); (embryonic stage 7, RNA in situ)
- wntD: (embryonic stage 7, RNA in situ); (embryonic stage 8, RNA in situ)
- nst: (embryonic stage 8, RNA in situ); (embryonic stage 7, RNA in situ)
- CG12708: (embryonic stage 8, RNA in situ); (embryonic stage 7, RNA in situ)
- Hacl: (embryonic stage 8, RNA in situ); (embryonic stage 7, RNA in situ)
- CG13653: (embryonic stage 8, RNA in situ); (embryonic stage 7, RNA in situ)
- Mitf: (embryonic stage 7, RNA in situ); (embryonic stage 8, RNA in situ)
- Pdcd4: (embryonic stage 7, RNA in situ); (embryonic stage 8, RNA in situ)
- Aos1: (embryonic stage 7, RNA in situ); (embryonic stage 8, RNA in situ)
- CalpA: (embryonic stage 8, RNA in situ); (embryonic stage 7, RNA in situ)
- pyd: (embryonic stage 8, RNA in situ); (embryonic stage 7, RNA in situ)
- RanGAP: (embryonic stage 8, RNA in situ); (embryonic stage 7, RNA in situ)
- CG11696: (embryonic stage 7, RNA in situ); (embryonic stage 8, RNA in situ)
- Bap60: (embryonic stage 7, RNA in situ); (embryonic stage 8, RNA in situ)
- bowl: (embryonic stage 7, RNA in situ); (embryonic stage 8, RNA in situ)
- crol (crooked legs): (embryonic stage 7, RNA in situ); (embryonic stage 8, RNA in situ)
- chn (charlatan): (embryonic stage 7, RNA in situ); (embryonic stage 8, RNA in situ)
- RhoGEF4: (embryonic stage 7, RNA in situ); (embryonic stage 8, RNA in situ)
- La: (embryonic stage 7, RNA in situ); (embryonic stage 8, RNA in situ)
- Sec61beta: (embryonic stage 7, RNA in situ); (embryonic stage 8, RNA in situ)
- srp: (embryonic stage 8, RNA in situ); (embryonic stage 7, RNA in situ)
- Idgf4: (embryonic stage 7, RNA in situ); (embryonic stage 8, RNA in situ)
- CG9799: (embryonic stage 7, RNA in situ); (embryonic stage 8, RNA in situ)
- RhoGAP71E: (embryonic stage 7, RNA in situ); (embryonic stage 8, RNA in situ)
- slmb: (embryonic stage 7, RNA in situ); (embryonic stage 8, RNA in situ)
- Pdi: (embryonic stage 8, RNA in situ); (embryonic stage 7, RNA in situ)
- wg: (embryonic stage 8, RNA in situ); (embryonic stage 7, RNA in situ)
- timeout: (embryonic stage 8, RNA in situ); (embryonic stage 7, RNA in situ)
- yellow-e3: (embryonic stage 8, RNA in situ); (embryonic stage 7, RNA in situ)
- Btk: (embryonic stage 7, RNA in situ); (embryonic stage 8, RNA in situ)
- rst: (embryonic stage 7, RNA in situ); (embryonic stage 8, RNA in situ)
- lncRNA:roX1: (embryonic stage 7, RNA in situ); (embryonic stage 8, RNA in situ)
- porin: (embryonic stage 7, RNA in situ); (embryonic stage 8, RNA in situ)
- MESR3: (embryonic stage 8, RNA in situ); (embryonic stage 7, RNA in situ)
- CG5346: (embryonic stage 7, RNA in situ); (embryonic stage 8, RNA in situ)
- Atu: (embryonic stage 8, RNA in situ); (embryonic stage 7, RNA in situ)
- kek5: (embryonic stage 7, RNA in situ); (embryonic stage 8, RNA in situ)
- B-H2: (embryonic stage 8, RNA in situ); (embryonic stage 7, RNA in situ)
- E2f1 (E2F transcription factor 1): (embryonic stage 7, RNA in situ); (embryonic stage 8, RNA in situ)
- CG7800 (uncharacterized protein): (embryonic stage 7, RNA in situ); (embryonic stage 8, RNA in situ)
- aos: (embryonic stage 7, RNA in situ); (embryonic stage 8, RNA in situ)
- SoxN: (embryonic stage 7, RNA in situ); (embryonic stage 8, RNA in situ)
- CG3847: (embryonic stage 7, RNA in situ); (embryonic stage 8, RNA in situ)
- RnpS1: (embryonic stage 8, RNA in situ); (embryonic stage 7, RNA in situ)
- trbl: (embryonic stage 8, RNA in situ); (embryonic stage 7, RNA in situ)
- corn: (embryonic stage 7, RNA in situ); (embryonic stage 8, RNA in situ)
- sala: (embryonic stage 8, RNA in situ); (embryonic stage 7, RNA in situ)
- Taf13: (embryonic stage 7, RNA in situ); (embryonic stage 8, RNA in situ)
- en: (embryonic stage 8, RNA in situ); (embryonic stage 7, RNA in situ)
- so: (embryonic stage 8, RNA in situ); (embryonic stage 7, RNA in situ)
- fzy: (embryonic stage 7, RNA in situ); (embryonic stage 8, RNA in situ)
- CycB3: (embryonic stage 7, RNA in situ); (embryonic stage 8, RNA in situ)
- Mvd: (embryonic stage 8, RNA in situ); (embryonic stage 7, RNA in situ)
- salm: (embryonic stage 7, RNA in situ); (embryonic stage 8, RNA in situ)
- lov: (embryonic stage 8, RNA in situ); (embryonic stage 7, RNA in situ)
- Rbf2: (embryonic stage 7, RNA in situ); (embryonic stage 8, RNA in situ)
- Doc2: (embryonic stage 7, RNA in situ); (embryonic stage 8, RNA in situ)
- Awh (Arrowhead): (embryonic stage 7, RNA in situ); (embryonic stage 8, RNA in situ)
- term: (embryonic stage 8, RNA in situ); (embryonic stage 7, RNA in situ)
- Pak: (embryonic stage 7, RNA in situ); (embryonic stage 8, RNA in situ)
- scw: (embryonic stage 7, RNA in situ); (embryonic stage 8, RNA in situ)
- esg: (embryonic stage 8, RNA in situ); (embryonic stage 7, RNA in situ)
- pcs: (embryonic stage 8, RNA in situ); (embryonic stage 7, RNA in situ)
- tap: (embryonic stage 7, RNA in situ); (embryonic stage 8, RNA in situ)
- phtm: (embryonic stage 7, RNA in situ); (embryonic stage 8, RNA in situ)
- Smg5: (embryonic stage 7, RNA in situ); (embryonic stage 8, RNA in situ)
- pdm2: (embryonic stage 7, RNA in situ); (embryonic stage 8, RNA in situ)

Identifier: FBbt:00015248
Parent terms: is a developing embryonic structure; is a anlage; part of anterior ectoderm
